Transcription factor: ZBTB11 (zinc finger and BTB domain containing 11)
Species: Homo sapiens
Database: ChEA3, ReMap ChIP-seq library
Content: genes near the strongest ChIP-seq peaks of the factor, merged over experiments

Putative targets (1448):
CCDC106, ZNF581, ZNF580, U2AF2, ZNF784, MT-ND4, MT-ND4L, MT-TR, MT-ND3, MT-TG, MT-TH, MT-TS2, MT-TL2, MT-ND5, WBP1, MT-CO3, MT-ATP6, MT-ATP8, MT-TK, INO80B-WBP1, INO80B, MT-CO2, MT-TD, MT-TS1, CCDC57,
MT-CO1, MT-TY, MT-TC, MT-TN, MT-TA, MT-TW, MT-ND6, MT-TE, MT-CYB, MT-ND2, MT-TM, MT-TQ, MT-TI, MT-ND1, MT-TL1, MOGS, MT-TT, MT-TP, MT-RNR2, MT-TV, MT-RNR1, MT-TF, ZNF213, NUCB1, CREB3L4,
RASIP1, TULP2, IZUMO1, DLGAP1-AS2, SLC39A1, MIR6737, MRPL53, ZNF205, ZNF213-AS1, NFKBIL1, ATP6V1G2, SLC16A3, ATP6V1G2-DDX39B, CRTC2, SYNGAP1, CUTA, ZER1, JTB, PFDN6, WDR24, WDR46, DDX39B, FUT1, DDX39B-AS1, FGF21,
MIR6873, MIR6834, FBXL16, TUBB4B, RNU6-450P, INTS5, SNORD84, SLC34A3, MIR21, CYSRT1, C11orf98, CSKMT, SNORA57, RNF224, CIMIP2A, B3GALT4, RTKN, RNF208, JMJD8, GANAB, METRN, EXOSC4, MIR6847, GPAA1, STPG3,
MAMSTR, DLGAP1-AS1, PHF1, PPP1R14B, STPG3-AS1, NOS3, TBC1D13, ZNF865, NELFB, EPN1, RGL2, FKBP2, TTC31, UQCC3, VPS52, RPS18, H2AX, CCDC142, PLCB3, MIR6787, TBX6, PPP4C, ANTKMT, RNU6-1311P, AURKAIP1,
C2CD2L, U2AF1L4, STUB1, PSENEN, LBHD1, HMBS, LIN37, MRPL40, WDR83OS, MIR3189, LRRC25, CFL1, IGFLR1, B3GAT3, WDR83, CYC1, NUCB1-AS1, MAN2B1, MIR4638, TRIM41, SNORD117, RAB13, MIR4738, AP4M1, UNK,
MCM7, ZSCAN10, MIR200CHG, MIR200C, MIR141, GPR137, DHPS, SSBP4, RGS14, DHX16, MUS81, MIR106B, MIR93, MIR25, H3-3B, B4GALT7, EML3, FIZ1, CATSPERH, VPS51, FBXL19-AS1, ROM1, FBXL19, YPEL3, EFEMP2,
COPS6, RHBDL1, UBXN1, PTPN6, MAF1, NAGS, VEGFB, PYY, RNU7-1, ZSCAN16, TOR4A, CTSW, ZSCAN16-AS1, SCARNA12, DENND4B, PPP1R18, HAGHL, CCDC78, TSSK4, TM9SF1, ATG9B, PIDD1, RPLP2, SNORA52, PNPLA2,
C12orf57, CHMP4A, SNORD96A, FIBP, DPAGT1, CHMP2A, SNORD95, ABCB8, MIR5004, RNU6-510P, KCNH2, SF3A3, MTA2, C6orf47, CCDC85B, PAOX, MDP1, LMAN2, VPS9D1, ZNF524, UBE2M, MTG1, CSNK2B, MZF1-AS1, ZNF276,
C6orf47-AS1, TMEM101, IFT56, TOP3B, ATXN7L3, NRM, RPS27, GEMIN7, MARK4, RPL41, GPANK1, ZNF3, GDF15, ZC3H10, ESYT1, HSPB6, ZKSCAN8, PROSER3, BAG6, APOM, ZFPL1, ZNF296, CDCA5, WDR31, FHL3,
PHB2, EMG1, CSTPP1, LTA, MIR6807, DNAJC4, ABHD17A, SLC27A5, SEC24A, SLC34A1, WDR97, UTP11, ALDH16A1, IPO4, PIH1D1, TUT1, LSM10, TMED9, HSD17B1, SAR1B, GALK1, RHOT2, TRIM28, COASY, CAP1,
RN7SL525P, NT5C, CRACR2B, SHARPIN, MINCR, RACK1, ALDOA, RN7SL693P, MRPL24, VKORC1, BHLHE40-AS1, TSPO, OTUD7B, ZC3HAV1, R3HDM4, ZNF696, ZBTB45, VPS9D1-AS1, GEMIN7-AS1, PRSS53, RBM28, RNU7-27P, TATDN3, NSL1, PPP1R37,
LYL1, TSLIG3B, ZNF646, PPP1R15A, ZNF668, VIM, LY6G5B, CNPY4, DMAP1, TRDMT1, TAF6, TNF, ACSF3, NDUFAF1, BHLHE40, ECHS1, ZMYND8, SCRT1, CLCN6, BSPRY, ORAI3, NPRL2, CYB561D2, TMEM167B, NDOR1,
TMEM203, TM7SF2, TRPT1, SNORD3J, ZC3HC1, MCAT, VIM-AS1, RNU4-27P, NUDT22, ZMYND10, MLX, MTHFR, RNU6-1337P, ARMC7, HIRA, NUTF2, KISS1R, NAPSA, SYT5, KLF16, PHF23, SCARNA2, MXRA8, PIH1D2, NKAPD1,
ZMYND10-AS1, RASSF1, PCBP1-AS1, ZNRD2-DT, ZNRD2, MRPL48, MAPKAPK3, ACP2, MAD2L1BP, CENPT, TMEM222, GTPBP2, C22orf39, CISH, NR1H3, THAP11, MIR6782, PRCC, TMEM198, SLC39A3, CHPF, MIR3944, PA2G4, OST4, EMILIN1,
NOL12, MBLAC1, RASSF1-AS1, LTBP3, MZF1, DVL2, FAM89B, RTF1, SNX17, EIF2B4, DNAAF3, TPRN, MCCD1, ZNF764, ISG20L2, LINC01816, DCAF10, GABARAP, HNRNPF, METTL25B, RNU6-48P, MIR6743, DGAT1, TXN2, ZNF497,
RNA5SP473, TNNI3, MRPL58, ENPP3, MED23, RNU7-181P, TMUB2, SLC17A7, TRMT1, NACC1, OPLAH, ASB16-AS1, EXOSC3, TXNDC2, BCKDK, SLC25A22, RIC8A, HMGN4, COA3, NEDD8-MDP1, CNTD1, FOSL1, GMPR2, NEDD8, BET1L,
RPL29, STK40, ASIC3, SLC4A2, TMEM115, SETD1A, SAMD10, NAGLU, WDFY1, MRPL44, TAPBP, ARHGAP4, FLT3LG, REXO4, CDK5, LGALS1, NAA10, ARHGAP1, ZNF408, CD151, SUPT7L, EHBP1L1, ZFP36, SLC4A1AP, KHK,
ZNF446, MHENCR, UFC1, PANO1, SEC24C, CCNL2, SLC52A2, PRPF6, GMEB2, OXLD1, CCDC137, ZNHIT2, MIR6850, ZNF34, RPL8, WBP2, PRSS27, CATSPERQ, TNNT1, ZNF747, MIR4530, ZNF512B, LRRN4CL, ZNF837, MIR5194,
VPS11, SF3B6, FAM228B, PLEKHA4, ADAMTS14, RPS7, IRF2BP1, LAMTOR1, MIR324, RN7SL395P, HEIH, NTMT1, LINC00847, PDE6G, PSMD13, ZSWIM8, LTB, PPIL1, DHDH, RNU6-362P, POFUT4, RNU6-317P, ST3GAL2, C9orf50, GSK3A,
BBS1, ABHD14B, KCTD2, ACY1, ARID3B, SIRT3, GLI4, SPATA2L, UNC45A, TUSC2, NR2F6, MIR3132, ZBTB6, BRSK1, TMA16, RNASEH1, SACK1A, PLEKHG2, MIR6088, RNASEH1-DT, PSD, ZNF513, DNAJC2, C3orf18, TP53,
WNK4, ALKBH3, HSPBP1, CHCHD1, BAD, A1BG, DLG4, POLD1, ADAMTS13, WRAP53, ELP5, PSMC2, ENO3, ZNF517, NR2C2AP, BORCS8, RFXANK, FBXL6, BORCS8-MEF2B, SCAMP4, MKRN2, FBXL15, KIF18A, PFN1, ADAT3,
METTL15, EIF2B5, DVL3, AP4B1, DCLRE1B, MIR6855, SAE1, ZNF770, PIGO, STOML2, UCKL1, ZNF768, USP21, TRIM7, VPS25, TAF13, ARID3A, ZSCAN9, SDHD, TIMM8B, ZNF629, ZC3H4, PTDSS2, C6orf89, RPL13A,
CCDC174, CTDNEP1, A1BG-AS1, RNU6-23P, CCAR2, AGBL5-IT1, KCTD5, BRF2, ANKMY1, STX10, IER2, TOR1B, PSMC3IP, HDGF, PSME3, MIR6781, MNAT1, HEMK1, MRPS34, HDDC3, EME2, FBXW9, AQR, RAB6A, ZBTB22,
DEDD, RNU4-18P, LINC01413, PCBP1, ZNF324, PCLAF, TRIP4, C1QBP, DHX33, ZKSCAN4, NME3, SLC39A13, ZNF224, GTF3C2, RN7SL66P, ZSCAN22, KMT2B, ACADVL, CCDC107, RPS5, MIR4487, TMEM129, C8orf58, RNPEPL1, TACC3,
RNU6-902P, ZNF284, SYTL1, AAAS, TP53I3, MIR4754, NUP88, CBFA2T3, OCEL1, RENBP, NUMA1, RSPH9, RC3H2, MIR6832, ANO8, GTPBP3, GAB2, RPAIN, ASIC4, SNORD32A, ZNF530, OGFOD2, LRTOMT, TAL1, NOSIP,
MIR6806, ERF, KLHDC10, ZNF778, CUEDC2, LY6G5C, TOR1A, CYRIB, RN7SL573P, PRR12, SNORD33, NPLOC4, KIFC1, ZNF688, MTOR, MKRN2OS, KIF22, SLC25A11, SNORD34, LST1, PPOX, RN7SL385P, UCKL1-AS1, UQCC6, MRPL49,
MED29, RN7SL657P, NRARP, TDG, RNF167, TERC, ELAPOR1, PAF1, SNORD35A, ABHD14A-ACY1, ARL6IP4, RNU1-22P, MGRN1, MIR3652, ZBTB33, STMN3, TUFM, SH2B1, CFAP276, ATP5F1D, ZNF487, RTEL1, HSP90B1, NHLRC4, PIGQ,
TIMMDC1, ANAPC15, FAU, SIT1, MRPL16, FTL, KCTD10, UBE3B, ZBTB9, SLBP, FADS1, ZBTB35, CAPN10-DT, CAPN10, PCBP4, CREB3, MDC1-AS1, PTP4A3, TLN1, DVL1, MPI, MGAT1, LINC02875, HYAL2, TRIB3,
TBX2-AS1, ACTRT3, PSMF1, FCSK, MRPS21, CD33, MYL12B, MIR6853, UBALD1, TMBIM4, UBIAD1, FAM219B, CD72, ABCB9, DUSP28, PRRG2, RNU11, YBEY, DDX55, MCM3AP, PPIP5K2, GIN1, RTEL1-TNFRSF6B, MYNN, HCG11,
MRPL20, GTF2H4, VARS2, BCAT2, PRR35, ANO9, CBARP, CTF1, GSR, KAT8, MIR1908, TBX2, MIR4721, TRAPPC6B, RAMP2-AS1, TSPAN10, TAF12-DT, RHOF, TAF12, STAT5A, ABHD8, RN7SL838P, SYF2, HIPK1, TMEM138,
CYB561A3, BECN1, HIPK1-AS1, MADD, DDA1, UBXN8, WDR90, MTIF2, ATP5PD, FMC1-LUC7L2, LINC01089, TRIM47, MIR146B, ZBTB26, TRIOBP, DSTYK, LUC7L2, DCAKD, AGBL5-AS1, SETD1B, PNN, MIDN, UNC13D, NCAN, SPACDR,
CIART, USPL1, RPS11, RAMP2, FOXA3, HMGB1, BAX, FOLR3, TMEM41A, PCYT1A, ABHD14A, ALG3, EEF1AKMT4-ECE2, RNU4ATAC17P, SIX4, BCL7C, CIC, ZBTB11, FANCG, PTP4A2, ZBTB11-AS1, USP48, CTDSP1, SYMPK, NUBP2,
UBTF, NKAPL, RPS6KB2, MIR6846, FMC1, HINFP, CEND1, DDX1, TRIM52, HARS2, DAXX, TCAP, ERVK3-1, TRIM52-AS1, OTUB1, ZNF227, MYL12A, STARD3, COPS4, HSPA1A, LRP4, HARS1, TFAP4, SNORA38, NDUFAB1,
RNU6-560P, ZSWIM8-AS1, RNU6-502P, AP2M1, SNORD35B, SCAF1, HSPA1L, MIR762, REC8, C11orf68, DRAP1, ZNF444, ZNF225, MIS12, CIAO3, CLDN9, TINF2, MIR145, LBX2-AS1, DERL2, ZNF134, PNMT, NMT1, CCDC22, PPIH,
USE1, PER1, PYCR2, SPI1, ISYNA1, MIR1224, APH1A, TARBP2, FOXRED2, KMT2D, USP20, MIR3176, CSTF1, RRAS, RN7SL22P, AURKA, MIR4309, LINC02323, C6orf136, CTDP1, DGCR8, SDCCAG8, KCNK4, ZNF319, HEATR6,
CACNA1F, VCPIP1, PRRC2A, CLDN15, CEP170, ALDH3A2, EFL1, TDRD3, ATP5PF, PIGV, AP1AR, RRP8, ILK, SAXO2, MIR26B, MIR6848, STMP1, GNA15, FBXO22, HMBOX1, GTF3C5, RNU7-151P, SGK3, C8orf44, MTR,
INTS9, TSC22D4, MAP3K12, C9orf78, TIMM9, GNB2, HCG25, COMMD2, GEMIN2, ASB6, CFAP298, PIGL, TEX9, GDPD3, ZFYVE28, CCDC97, TMEM242, MICALL2, SMG8, ZNF569, ZNF570, KIAA0586, GABPA, PSMD11, CAMK2N2,
IGHMBP2, MRPL21, YWHAZ, CFAP99, ZMPSTE24, TLCD3B, C1orf54, GATAD2A, SEC22B, BLOC1S6, LBX2, GBA2, FUOM, LSG1, HPCAL1, NYAP1, SSH3, RGP1, HCFC1-AS1, TYW2, ZNF579, TAX1BP1, MAX, BBC3, CXXC5-AS1,
SMARCE1, RFX7, FEM1B, PPP1R35, GRIN2D, MIR6741, RNU6-481P, ZFP62, ARHGAP33, USB1, TMEM235, CTDSP2, DHODH, JADE1, COX8A, GREP1, GUCA1B, ADPRHL1, NCOR1, PRKAB1, ITGB1-DT, CCDC24, SEC23A, HCFC1, MIR3618,
OPA1, RPS6KB2-AS1, ATP13A4, NELFCD, HYOU1, ACAD11, ATN1, SNUPN, TARS2, DUS1L, CTSZ, MRPS10, PPP1CA, MUTYH, MIR5587, MIR1306, MIR143, HGS, SYT3, EDC4, RBBP5, B4GAT1, IFTAP, SPN, CA9,
FZD5, DIRAS1, ACBD6, ANKRD13D, ADGRA2, ZNF787, PDAP1, MRPS18C, MARK3, TOE1, ZNF669, BUD31, HELQ, PDE6D, COPS7B, TMEM187, GRWD1, TOR1AIP1, DDB1, TOR1AIP2, RNU5B-1, CHD4, ZNF101, DPP3, TNFRSF12A,
ZFAT, B4GALT3, RPL7A, MED22, PRRT4, LRRC23, RPL24, ATP13A1, COG8, DCP1A, SLC29A2, MIR3165, MEIG1, DCLRE1C, NIP7, ARL16, CPSF4, RNU6-1154P, UCHL5, NME1, SRSF2, ZNF280D, SNORA9B, NME1-NME2, MIR636,
MIR7975, TMEM102, SNORD24, CXXC5, ADCK5, RNU6-9, PKMYT1, TBP, AUP1, ZNF384, MYL6B, LINC00324, B4GALT2, CIMAP1A, STX18-AS1, LINC00102, RO60, MIR3190, SNORD36B, KDELR1, ANKRD40, FOSB, CLDN6, LAMTOR4, MED11,
SNORD36A, DND1, NOP16, MRPL27, EME1, MFSD11, STX18, SNORD36C, MIR8074, ZNF416, PTPRCAP, EIF2D, MED16, HIGD2A, ERCC1, HTRA2, FGF11, SPAG9, YWHAG, TAF10, BRMS1, AVPR2, S1PR4, MIR4658, RN7SL850P,
AFG2B, GATM, LINC00265, HEMGN, ZDHHC14, B4GALNT4, ZNF500, PSMB1, IL23A, FBXW8, MAN2A2, PAN2, SNORA63C, NMNAT1, LZIC, DIAPH1, TRAPPC14, SLC35F6, CENPA, VAPA, SEC23A-AS1, BABAM1, PARP16, PTPRH, AGBL5,
ZMAT2, DFFA, TPI1, ZIK1, RAD9A, PSMC3, MIR150, NSUN6, RNU6-761P, PEX14, GP1BA, ARL5B, SMARCD2, THOC6, DOK1, RYBP, MIR3175, RAG2, TSNAXIP1, PPM1N, HCFC1R1, ECM1, ASB16, ERVK13-1, TSEN15,
ARHGEF39, RANBP10, ATG2A, MIR6749, MIR6750, MIR194-2HG, MIR194-2, MIR192, PPP2R5B, TMBIM1, WDR55, ATP6V0B, PRKAA1, ZP3, PGPEP1, DRG2, POLR2L, FPGS, LIN54, PHF21A, FIS1, NR4A2, PPP1R12C, NDST2, C1orf116,
LTN1, LOXL3, HSPA1B, C19orf81, FALEC, ELOA-AS1, PITHD1, LYPLA2, ZNF785, PLPP6, CAPN15, PDF, SURF2, SACK1H, IQANK1, UBA5, METTL17, WDR54, MIR4664, NARF, MAZ, PTPN11, EHD1, PTK6, EZH1,
SURF1, RPL6, CYBC1, ZCWPW1, DERL1, FASTK, TSPAN4, PFKFB2, ZC3H14, C2orf81, CDK5RAP1, MEPCE, MYO19, GGNBP2, TBC1D31, LINC00235, PTPN21, SCARNA18B, ACTL6B, CYREN, CHRNB1, KAT6A, NCR3, UBAC1, PHF13,
ZG16, CARNS1, SREBF1, ZBTB7B, ZSCAN21, VASP, VWA5B2, VAMP2, PPP1R13L, SLC33A2, LSM2, BCL2L12, POLR1G, PPP6C, CXCL16, PIGW, RN7SL685P, HSP90AB1, ZMYND15, SURF6, RABEPK, MIR6883, ZNF251, ZNF367, HDHD3,
FADS2, MIR6513, ZNF490, ZNF609, RNF225, ATP5MF-PTCD1, PTCD1, CORO1B, ATP5MF, TMEM258, YBX1, RINL, MLLT6, FEN1, ZSCAN26, KLHL21, YY1, INHA, MMP15, DQX1, TRAPPC3, MAP7D1, MACC1, TPRKB, SCFD2,
FIP1L1, MIR611, TYW1B, LINC01970, RNA5SP449, RNU5A-1, ZNF223, TMEM214, RWDD2B, SPATA6L, ISG15, IRF3, PLEKHM3, HES4, RHEBL1, ATOSB, ZNF790, ZNF345, ERBB3, TTLL12, NPFF, ANXA2R, USP30-AS1, LAPTM5, FERMT3,
CSNK1G1, CD2BP2, PCGF1, PEX12, RNU6-45P, GFY, MIR4647, CDR2L, RNU1-2, MIR6808, RTN2, ANAPC11, FAM78A, PARD6B, RCCD1, MIR647, CNN1, TMUB1, REXO1, RNF187, AP2B1, KBTBD4, WDR36, ALYREF, MIR3960,
SEC13, BCORL1, RN7SKP269, PTH2, SNRPB, PIEZO1, BLOC1S4, COX6B1, RNU5E-1, DCAF5, LENEP, IFITM3, MCRIP2, EML2-AS1, ZNF12, CDK9, RNF215, GTPBP8, MIR6751, FAM43A, OPHN1, RNA5SP146, CCNL1, MIR4734, STAT5B,
ZDHHC5, EXOC3-AS1, EXOC3, UBC, MIR3202-1, SDF4, ATXN1L, LINC01962, IST1, RIN1, C12orf76, RNU6-271P, ICAM1, RNU6-564P, DPH2, METTL26, B3GALT6, MIR4646, NANOS3, PIGC, SLC33A1, PLPBP, MIR330, SCARNA13, GLRX5,
MST1, APEH, RNF123, SPAG7, PNPO, SLC35B2, ZBTB42, MRPL34, METTL23, MAG, TLX2, JMJD6, PPRC1, AIF1, OBSL1, SP2-AS1, HYAL1, MTFP1, CNPY2, SNHG10, MED18, USP5, MIR5093, LINC01585, ZKSCAN3,
MIR5188, SMYD5, CSNK1D, CDCA3, RNU5E-10P, GMPS, PNKD, ZNF473, VCP, DNPH1, SNORD41, WAS, CHD2, CMTR1, VRK3, RNA5SP245, KCNJ14, RNU6-784P, UTP3, RNU6-520P, RUFY3, NSFL1C, RNU5E-4P
